Gene list: PMC9215106-Table 2.xlsx-BRAF-ESTIMATEScore-DEGs-Gene BRAF
Species: Homo sapiens
Database: Enrichr library Rummagene kinases
Study: PMC9215106
Set type: gene sets mined from supplementary tables of open-access papers
Resource: https://rummagene.com/

Genes (996):
ABCD2, ACKR5, ACSL6, ACTA1, ACTC1, ACTN2, ADAM12, ADAM19, ADAM23, ADAM8, ADAMDEC1, ADAMTS12, ADAMTS14, ADAMTS16, ADAMTS2, ADARB2, ADCYAP1R1, ADD2, ADGRG7, ADGRL3, ADH1A, ADH1B, ADH1C, ADIPOQ, ADRA2A,
ADRB3, AEBP1, AGAP2, AICDA, AIF1, AIM2, ALB, ALDH1L2, ALOX5, ALOX5AP, AMPD1, AMPH, ANK1, ANKRD1, ANKRD2, ANKRD22, ANKRD35, ANKRD55, ANTXR2, ANXA8, ANXA8L1, AOAH, AOX1, APBB1IP, APOA2,
APOBR, APOD, AQP3, AQP9, ARHGAP15, ARHGAP25, ARHGAP30, ARHGAP9, ARHGEF6, ARL4C, ARSI, ART4, ASB2, ASB5, ASGR2, ASPN, ATP2A1, B4GALNT1, BARX1, BATF, BATF2, BCAT1, BCHE, BCL11B, BCL2A1,
BCL2L14, BFSP2, BGN, BHLHA15, BIN2, BIRC3, BLK, BMAL2, BMPR1B, BST1, BTK, BTLA, C1QA, C1QB, C1QC, C1QL2, C1QTNF3, C1QTNF7, C1R, C1S, C2, C3AR1, C6, C7, CA9,
CACNA1E, CACNA1S, CADPS, CALB2, CALCA, CALHM6, CALML3, CAMK2A, CAMK4, CAPN9, CARD11, CARD9, CARMIL2, CARTPT, CASP1, CASP4, CASP5, CASQ1, CCDC88B, CCL15, CCL17, CCL18, CCL19, CCL2, CCL20,
CCL21, CCL22, CCL23, CCL24, CCL3, CCL3L1, CCL3L3, CCL4, CCL4L1, CCL4L2, CCL5, CCL8, CCN4, CCR1, CCR2, CCR4, CCR5, CCR6, CCR7, CCR8, CD101, CD163, CD180, CD19, CD2,
CD200R1, CD200R1L, CD207, CD244, CD247, CD27, CD28, CD38, CD3D, CD3E, CD3G, CD4, CD40LG, CD48, CD5, CD52, CD53, CD5L, CD6, CD68, CD69, CD72, CD74, CD80, CD84,
CD86, CD8A, CD96, CDH11, CDH16, CDH23, CDHR1, CDK15, CERKL, CFP, CGREF1, CHAT, CHGA, CHRDL1, CHRNA1, CHRNA3, CHST13, CHST5, CHST6, CIBAR2, CIITA, CILP, CLCA2, CLEC10A, CLEC12A,
CLEC4A, CLEC4E, CLEC4F, CLEC7A, CLNK, CLSTN2, CMKLR1, CNMD, CNR2, CNTN1, COCH, COL10A1, COL11A1, COL11A2, COL12A1, COL19A1, COL1A2, COL22A1, COL24A1, COL3A1, COL5A1, COL5A2, COL6A3, COL6A5, CORIN,
CORO1A, COX6A2, CPA1, CPA3, CPNE7, CPXM2, CR1, CR1L, CR2, CRACD, CREB3L1, CRISPLD2, CRTAM, CSF1R, CSF2RA, CSF3, CSRP3, CSTA, CTHRC1, CTLA4, CTNND2, CTRC, CTSE, CTSG, CTSK,
CTSW, CXCL1, CXCL10, CXCL11, CXCL13, CXCL2, CXCL3, CXCL5, CXCL6, CXCL9, CXCR2, CXCR3, CXCR4, CXCR5, CXCR6, CYBB, CYP26A1, CYP27A1, CYP2W1, CYTIP, DAPP1, DCLK1, DCN, DDIT4L, DEFB1,
DES, DIO3, DKK1, DLX6, DMBT1, DNAJC5B, DNAJC5G, DOCK2, DOCK8, DOK2, DOK3, DPEP1, DPP10, DPP6, DPT, DRGX, DRP2, DTHD1, DUSP26, EAF2, EDAR, EGFL6, ELAVL4, EMILIN1, EMX2,
EN1, ENOX1, ENPP6, EOMES, EPHA5, EPYC, ERFE, ERICH2, ERMN, EVI2A, EVI2B, EXOC3L4, EYA1, F13A1, F2RL2, FABP4, FAM124A, FAM163A, FAM180A, FAM78A, FAP, FASLG, FAT2, FAT3, FBLN2,
FCAMR, FCER1A, FCER1G, FCGR1A, FCGR1BP, FCGR2A, FCGR2B, FCGR2C, FCGR3A, FCGR3B, FCMR, FCN1, FCN2, FCRL1, FCRL2, FCRL3, FCRL5, FCRL6, FCRLA, FERMT3, FEZ1, FFAR4, FGD2, FGF10, FGF14,
FGF7, FGL2, FKBP11, FLNC, FLT3, FMO2, FMO3, FOLR2, FOLR3, FOXF2, FOXP3, FRMPD4, FST, FSTL4, FUT7, FYB1, FYB2, GAL3ST4, GAPT, GAS1, GBP1, GBP2, GBP3, GBP5, GDF10,
GDF6, GDNF, GFI1, GFPT2, GFRA1, GJB2, GLI1, GLIPR1, GLRA1, GMNC, GP1BA, GPA33, GPC3, GPNMB, GPR141, GPR171, GPR174, GPR18, GPR25, GPR65, GPR68, GPR82, GPR84, GPR87, GPRIN3,
GPSM3, GREM1, GRIA2, GRIA3, GSG1L, GTSF1, GYPC, GZMA, GZMB, GZMH, GZMK, HAPLN3, HAS2, HAVCR2, HCLS1, HDC, HECW1, HES2, HGF, HK3, HLA-DMA, HLA-DOA, HLA-DOB, HLA-DQA1, HLA-DQA2,
HLA-DQB1, HLA-DQB2, HLA-DRA, HLA-DRB1, HLA-DRB3, HLA-DRB4, HLA-DRB5, HMCN1, HNF1B, HORMAD1, HOXA1, HOXA3, HOXA5, HOXB2, HOXB4, HOXB7, HOXC10, HOXC8, HP, HPGDS, HPR, HRH2, HS3ST2, HS3ST3A1, HS3ST3B1,
HSD11B1, HTR3A, HTR7, HTRA4, IBSP, ICOS, IDO1, IDO2, IFNE, IFNG, IGF1, IGSF10, IGSF6, IKZF1, IL10, IL10RA, IL12RB2, IL16, IL1A, IL1B, IL21R, IL22RA2, IL24, IL2RA, IL2RG,
IL5RA, IL6, IL7R, IL9R, INHBA, IRAG2, IRF1, IRF4, IRF8, ITGA11, ITGA4, ITGAD, ITGAL, ITGAM, ITGAX, ITGBL1, ITK, IVL, JAKMIP1, JAKMIP2, JAML, JCHAIN, KANK4, KBTBD8, KCNA1,
KCNA2, KCNA3, KCND2, KCND3, KCNE5, KEL, KIF21B, KIRREL3, KLHL41, KLHL6, KLRB1, KLRC4-KLRK1, KLRD1, KLRK1, KMO, KRT14, KRT16, KRT17, KRT23, KRT5, KRT6A, KRT6B, KRT6C, KRT75, KYNU,
L1CAM, L1TD1, LAG3, LAMA2, LAPTM5, LAT2, LAX1, LCK, LCN10, LCP1, LCP2, LGALS12, LGALS9, LGALS9B, LGALS9C, LGR5, LHX2, LHX8, LIPC, LIPM, LMOD2, LMOD3, LMX1B, LOX, LPAR3,
LRFN5, LRRC15, LRRC17, LRRC55, LRRN4CL, LSAMP, LSP1, LST1, LTA, LTB, LTF, LUM, LY6D, LY86, LY9, LY96, LYVE1, LYZ, MAB21L1, MARCO, MASP1, MATN3, MCF2, MCOLN2, MEGF10,
MEGF11, MEOX1, MFAP4, MFAP5, MIXL1, MMP1, MMP10, MMP12, MMP13, MMP19, MMP2, MMP25, MMP3, MMP7, MNDA, MPEG1, MRAP2, MRC1, MRGPRF, MS4A1, MS4A14, MS4A2, MS4A4A, MS4A4E, MS4A6A,
MS4A6E, MSC, MSLN, MSR1, MT1X, MT2A, MYBPC1, MYBPH, MYH1, MYH2, MYH7, MYL1, MYL2, MYL3, MYLK3, MYOT, MYOZ2, MYPN, MZB1, NAV3, NCF1, NCF1B, NCF1C, NCF2, NCKAP1L,
NCR3, NDNF, NDP, NEB, NINJ2, NIPAL4, NKD2, NKX3-2, NLGN4X, NLGN4Y, NLRC5, NLRP6, NME8, NNMT, NOD2, NOS1, NPL, NPPC, NRAP, NSG2, NTNG1, NTRK1, NTS, NUGGC, NYAP2,
OBP2A, OBP2B, ODAM, OGN, OLFML1, OLFML2B, OLR1, OMD, OR13A1, OR2I1, ORM1, ORM2, OSR1, OSR2, P2RX1, P2RX5, P2RY10, P2RY13, PADI2, PAPPA2, PAPSS2, PAX5, PCOLCE, PCOLCE2, PCSK1,
PCSK9, PDCD1, PDCD1LG2, PDE3B, PDGFRA, PDLIM3, PDPN, PDZK1IP1, PGAP4, PI15, PI16, PIF1, PIGR, PIK3CG, PIK3R5, PIK3R6, PILRB, PIM2, PKD2L1, PKIB, PLA2G2A, PLA2G2D, PLAC8, PLAU, PLCB2,
PLEK, PLEKHS1, PLIN1, PLPP4, PLPPR1, PNLDC1, PNLIP, PNOC, PODN, POPDC3, POSTN, POU2AF1, POU3F1, PPBP, PRDM8, PRELP, PRF1, PRG4, PRKCB, PRLHR, PRMT8, PRR5L, PRRX1, PRRX2, PRSS1,
PRSS2, PRSS21, PRSS3, PRSS3P2, PSAT1, PSMB9, PSTPIP1, PTCRA, PTGDR, PTGER2, PTGFR, PTH, PTPN22, PTPN7, PTPRC, PTPRN, PTPRO, PTPRZ1, PYHIN1, RAB33A, RAB42, RAB7B, RAG2, RARRES1, RASGRP2,
RASL11B, RASSF6, RBM46, RBP4, RCSD1, RELN, RET, RFLNA, RGS1, RGS13, RGS18, RGS2, RGS8, RHOH, RNASE2, RNASE3, RNASE6, ROBO2, RORB, ROS1, RRAD, RSPO3, RTN1, RUFY4, RUNX3,
S100A2, S100A8, S100A9, SAA1, SAA2, SAMD3, SASH3, SCARA5, SCG2, SCG3, SCIMP, SCML4, SCRG1, SDS, SELE, SELL, SELPLG, SEMA3C, SEMA3E, SEMA7A, SERPINA5, SERPINA9, SERPINF1, SERPINF2, SFRP2,
SFRP4, SFRP5, SFTPA1, SFTPA2, SFTPB, SFTPC, SGCG, SH2D1A, SH2D2A, SHH, SHOX2, SIDT1, SIT1, SIX1, SIX2, SKAP1, SLAMF1, SLAMF6, SLAMF7, SLAMF8, SLC11A1, SLC15A3, SLC18A2, SLC18A3, SLC19A3,
SLC1A2, SLC1A3, SLC1A7, SLC24A2, SLC24A4, SLC28A3, SLC2A12, SLC2A5, SLC2A6, SLC30A3, SLC35F1, SLC37A2, SLC6A14, SLC7A7, SLC8A1, SLCO5A1, SLFN12, SLFN12L, SLITRK6, SLN, SMPX, SMTNL1, SMTNL2, SMYD1, SNAI2,
SNX10, SNX20, SORCS1, SOSTDC1, SOWAHD, SOX3, SP140, SP140L, SPI1, SPN, SPNS3, SPON1, SPON2, SPP1, SPRR1B, SRGN, SRPX2, SRRM4, SST, ST8SIA1, STAB2, STAMBPL1, STAP1, STAT4, STEAP1,
STEAP1B, STMN2, SUGCT, SV2B, SVEP1, SYNPO2L, SYNPR, TAFA2, TAGAP, TASL, TBX18, TBX21, TBX5, TBXAS1, TCAP, TDO2, TENM2, TESPA1, TFEC, TFPI2, TGFB3, TGFBI, THBS1, THBS2, THEMIS,
THRSP, TIFAB, TIGIT, TIMD4, TIPE2, TIPE3, TLL2, TLR1, TLR6, TLR7, TLR8, TMEM119, TMEM132C, TMEM156, TMEM158, TMEM176A, TMEM176B, TMEM215, TMEM45A, TMEM52B, TNF, TNFAIP2, TNFAIP3, TNFAIP6, TNFRSF13B,
TNFRSF17, TNFRSF18, TNFRSF19, TNFRSF9, TNFSF10, TNFSF11, TNFSF13B, TNFSF18, TNFSF4, TNFSF8, TNIP3, TNNI2, TNNT3, TOX, TPO, TPSAB1, TPSB2, TRABD2B, TRAF3IP3, TRAT1, TRDN, TREM2, TREML1, TREML2, TRIM72,
TRPV2, TRPV6, TSLP, TSPAN11, TSPAN8, TTC24, TTN, TUBB2B, TUNAR, TWIST1, TWIST2, TXLNB, UBD, UNC45B, UTS2, VASH2, VCAM1, VCAN, VGF, VIT, VMO1, VNN1, VSIG4, VSNL1, VTCN1,
WAS, WDFY4, WNT10B, WNT2, WT1, XCL1, XCL2, XCR1, XIRP1, XIRP2, XKR4, XPNPEP2, ZAP70, ZCCHC12, ZCCHC18, ZFHX4, ZG16B, ZMAT4, ZNF385B, ZNF469, ZNF683
